Organism: Sus scrofa
Source: Gene Ontology annotations
Aspect: biological process
Evidence codes: IBA biological aspect of ancestor; IEA electronic annotation

Genes annotated directly (1):
- THTPA (thiamine triphosphatase): involved in, IBA; IEA

Further genes annotated to more specific terms (4):
SLC19A2, SLC19A3, SLC25A19, TPK1

GO term: thiamine diphosphate metabolic process
The chemical reactions and pathways involving thiamine diphosphate, a derivative of thiamine (vitamin B1) which acts as a coenzyme in a range of processes including the Krebs cycle.
Identifier: GO:0042357
Synonyms: thiamin diphosphate metabolic process; thiamin diphosphate metabolism; thiamin pyrophosphate metabolic process; thiamin pyrophosphate metabolism; thiamine diphosphate metabolism; thiamine pyrophosphate metabolic process
Parent terms: is a organophosphate metabolic process; is a thiamine-containing compound metabolic process
Child terms with annotated genes: thiamine diphosphate biosynthetic process (5)
